Transcription factor: ZNF559 (zinc finger protein 559)
Species: Homo sapiens
Database: ChEA3 tissue library, osteoblast
Content: genes co-expressed with the factor in samples of this tissue

Co-expressed genes (300):
ZNF529, FGF14, FAM13B, CYP1B1, OR2C3, ETNK1, BMPR1A, SLC30A4, ADD3, NAA30, ZFYVE16, GALNT1, PPM1A, SERAC1, USP25, ZNF441, FBXL17, SESTD1, ZFP28, RALGAPA1, MKLN1, PEX1, BMI1, EFCAB7, ELK4,
DYNC2LI1, DCUN1D1, NADK2, TARBP1, ZNF280D, DOP1A, SLC30A1, NAALADL2, ZNF638, ZNF667, PTPRG, ZNF181, ZNF44, ZNF570, ZNF33A, ZNF354C, ANAPC4, ZNF846, FAM135A, EMC2, RCOR3, GAB1, FAABTP, DENND2C, PCDHB13,
DNAJB14, PEAK1, PCGF5, VPS54, ZNF197, SERINC1, IFT80, BNIP2, JMY, DLG2, SPAST, ATOSA, SPPL2A, ULK2, SGMS2, KCNIP4, PURA, ZNF621, KIAA1671, SMIM14, MTX3, PTPN4, ARL14EP, ZC3H12B, GOLM2,
NPIPB4, RNF170, FCHO2, RASGEF1B, ZNF615, ZNF655, TBCEL, SEPSECS, MPDZ, NAB1, SH3YL1, SNRNP48, KIAA0232, ALPK2, OGA, AGL, CCPG1, ZNF333, BEND6, ARHGEF12, TANK, RP3-454G6.2, ZNF224, RP11-266K4.1, TEX35,
DCAF17, SEL1L, TBC1D19, RABGEF1, PLEKHM3, RB1CC1, SLC66A3, PRKAR1A, SLC4A4, ZNF37A, RP11-632K20.7, ZNF225, ZMYM6, AFTPH, CHIC1, PMS1, SNX13, TPK1, UBE2D4, SLC12A1, CMTM4, PER3, FAM20B, ANKRD6, TRAPPC8,
ZNF566, PIGK, TMEM170B, EFCAB6, CMTR2, SLC35F4, NR1D2, CCDC180, IFT74, PGAP1, TTBK2, NHLRC2, CPLANE1, ZNF189, TMEM106B, ZFP3, AHR, TRIM4, LATS1, ZNF558, GABPA, TMED10, ZNF800, CGGBP1, DDR2,
BCKDHB, SENP6, BRD10, VPS13B, TLK1, ZNF287, RANBP9, HYCC2, CARF, ZNF677, ITGBL1, ZFP90, CCDC144BP, SGMS1, ZBTB37, FBXO25, NAPEPLD, SPOPL, CAPN7, ARHGAP5, ANK2, ATP11B, INPP4A, RNF103, NEO1,
RP11-848P1.9, NEK1, PDE5A, PLEKHG4, ZNF664, OXR1, GS1-124K5.10, RNF13, METTL14, SCP2, RMDN2, KRR1, ZFP14, KRIT1, RALGAPB, GNPDA2, SLC38A2, ZNF501, SOS2, NCKAP1, ZNF28, FBXO3, CAMSAP2, DNAH10, SLC23A2,
KLF8, SPIN3, CFAP97, CLIP4, MFAP5, HYDIN2, B3GALNT1, ZDHHC21, DMXL1, ZNF136, DDHD1, RIMKLB, FER, ZNF10, ZNF12, TK2, FAM8A1, TGFBR1, ANKRD12, ZNF624, DIS3L, VPS8, TRIM13, CD47, SLK,
PLXDC2, VPS13A, SCAF11, ZNF84, ARHGAP21, UHRF2, UBR2, C4orf17, SESN3, NEK7, WDR35, MDFIC, RP11-295P9.13, MMAA, CFAP206, CROT, ETAA1, MARCHF7, SPTLC3, ARHGAP28, RP3-425C14.6, UBTD2, CYP2U1, GPBP1, ZMAT3,
RAB11FIP1P1, ZNF135, FAM106A, FBN1, AHCYL2, PPP4R2, SETX, CASD1, TEAD1, FAT4, TMEM168, SAMD9L, RHOT1, ZNF45, STX7, FBXO33, ANKRD10, RP4-777O23.3, LPGAT1, ARHGAP32, XRN1, ERMARD, CSPP1, RNPC3, SH3BP5,
HMGB3P20, RP11-437B10.1, EXOC6B, UBN2, ZMYM5, CRYZP1, MDGA1, SHPRH, TMEM87A, RUFY2, ZYG11B, TDRD3, ZNF549, CLN5, MYO6, LRRC37A16P, PDZD8, TBC1D12, ZNF780A, GHR, ITSN2, PAXBP1, EPDR1, RAB30, FBXW2
